Transcription factor: NFATC1 (nuclear factor of activated T cells 1)
Species: Homo sapiens
Database: ChEA3, Enrichr query co-occurrence library
Content: the 300 genes that most often appear with the factor in gene lists submitted for enrichment analysis

Co-occurring genes (298):
PXDN, NCOA3, EGR1, ETS1, BHLHE40, RUNX1, FOS, HHAT, PLPPR3, CELSR1, LRIG1, AURKB, CDKN1A, CD44, PTP4A3, MYC, HOOK2, JUN, JUNB, NFATC2, ZFP36L1, AHNAK, ATF3, FOSL2, BCL2,
SMAD3, TRAF3, SOCS3, NOTCH1, EGR2, IRF1, TGFBR2, FOXO1, CXCR4, NCOR2, GADD45B, THBS1, DLEC1, KLF2, TNFAIP3, EFNA2, FOXP1, KLF4, BCL6, TGFB1, LEF1, ZFP36, NR4A2, CCND1, SGK1,
CCND2, FLI1, STAT3, KLF6, RASA3, NFIA, CCN1, DDR2, PRDM1, VIM, PKN1, DUSP6, ICAM1, PLEC, PRKCSH, NFKBIA, MRTFA, IRF8, SMIM29, NR4A1, NFKB1, TINAGL1, ZFP36L2, GSN, FYN,
FGFR1, RORA, BTG2, SMAD7, NFKB2, TCF7L2, ZMIZ1, STAT1, PDE4B, BCL3, CEBPB, ANK1, ITM2C, PLAUR, TIMP3, PIK3R1, CTDSP2, DUSP12, NDRG1, BACH2, MEF2C, CXCL10, TXNIP, CD82, EGR3,
SOX9, EPAS1, ITGB2, ZFHX3, IKZF1, TNFRSF1B, FN1, CUX1, RHOB, ETS2, ARID5B, ID3, PHLDA1, GATD3, EGFR, RARA, PFKFB3, PDGFB, PLXND1, CHST11, TNS3, IRS2, FOXC1, ITGA5, ELK3,
CSF1, CD83, LMNA, RUNX3, NFIX, CD9, MAF, ITGA6, BCL2L11, PRKCA, VEGFA, LTBP1, NR2F2, IGF1R, RUNX2, SERPINB8, RXRA, RREB1, LITAF, SMARCA2, COL4A2, TGFBI, NAV2, GAS7, PTGS2,
NEDD9, SOX4, EBF1, PDPK1, FOXO3, COL1A1, NELL2, TNFAIP2, STAT5A, ABLIM1, COL5A1, ZEB2, LPP, MECOM, LFNG, HOOK1, ID2, ARL4C, NFKBIZ, ELMO1, PRKCB, BCL11B, GSE1, FLNB, TNS1,
MAFB, CDK6, DUSP4, MAFF, DNPEP, BCL11A, TGIF1, DDIT4, CEBPD, IER3, DPYSL2, TSC22D3, LRRFIP1, GATA3, FOSB, HIVEP2, SH3PXD2A, SERPINE1, ACTN1, ZHX2, PRKCH, NR3C1, ITPKB, POLR1G, GATA2,
PMEPA1, LAPTM5, CELF2, JAG1, COL18A1, TIAM1, SDC4, EMP1, ADM, PLAU, CD74, ID1, NFIL3, TRIO, MLF2, NFIC, LONP1, MAP3K8, PREX1, SOCS1, HECA, GADD45A, TRIB1, SERPINE2, NOTCH2,
ST6GAL1, HMOX1, KDM6B, WIPF1, CHD6, CAPG, BIRC3, ST3GAL1, RELB, LGALS3, TPM1, CXCL12, PXMP2, S1PR1, COLEC11, COL4A1, CD55, ADAMTS1, AXL, CBFA2T3, NR4A3, CCL2, MYH9, DUSP5, EPHA2,
CCN2, RCSD1, ATXN1, IRF2, HBEGF, TIMP2, AUTS2, CEBPA, VCAN, LHFPL2, HIF1A, MTSS1, ZFPM1, SMAD6, TGFBR3, CASZ1, NRP1, ADGRE5, TOX4, RIPOR2, GRB10, GADD45G, ARHGEF3, CLU, TRPS1,
SPSB1, ANXA2, HIVEP3, ZBTB16, FOSL1, GDF15, TGFB2, HSPB1, IGFBP3, SLC2A1, PTPRJ, RGS3, LOXL2, TNC, RIN3, AFF3, ABCA1, DHRS3, MEIS1, LGALS1, LYN, SOCS2, RGS2
